RUNX3 (part 1 of 4)
Homo sapiens, Harmonizome dataset ENCODE Transcription Factor Targets

runt-related transcription factor 3. This gene encodes a member of the runt domain-containing family of transcription factors. A heterodimer of this protein and a beta subunit forms a complex that binds to the core DNA sequence 5'-PYGPYGGT-3' found in a number of enhancers and promoters, and can either activate or suppress transcription. It also interacts with other transcription factors. It functions as a tumor suppressor, and the gene is frequently deleted or transcriptionally silenced in cancer. Multiple transcript variants encoding different isoforms have been found for this gene. [provided by RefSeq, Jul 2008] (NCBI Entrez Gene Database, 864)

Link: http://www.ncbi.nlm.nih.gov/gene/864
Set type: transcription factor
Association: target gene-transcription factor associations by binding of transcription factor near transcription start site of gene
Measurement: transcription factor DNA-binding by ChIP-seq

Genes (10896):
RAP1A, PGM3, MTRF1L, MFSD11, SMARCD3, H3C13, DDR2, RPS9, CDK8, MSANTD2, S100A1, SMC6, CFAP418, HSP90AA1, RUNX2, SESN2, NPHP1, ATAD3A, IREB2, GBA1, IP6K2, CDK10, PLCD3, LMNTD2, DDX60L,
MEIG1, TBC1D24, DNAJB12, NUTF2, RPS2, MIR3692, DYTN, GOLGA5, FXR1, ARMC2, STK11, PAPOLA, EFCAB11, KRIT1, CLUHP3, CLEC2B, SEPTIN7P2, AZI2, ELP3, CCDC93, SLC37A3, RPL14, NME5, DNPH1, RANBP10,
MCM7, LRIF1, GPR153, BTN3A3, PCNX1, GNAL, DTL, GPR37, MRPS21, DNAJC28, GEMIN5, H3C2, STAG3L3, MACROD1, GLYCTK, C1orf50, RAB3A, SS18L1, POLR2C, KRTAP5-10, PPM1G, KLHDC8B, CCDC83, GNL3, PSMB1,
CCNL1, SPIB, MDN1, ACTA2, CCDC66, KLHL12, MAPK8, BTF3, RAD18, MIR1538, POLR2I, DUS1L, SNRPE, PCSK5, RPP38-DT, LINC01588, SMAD2, AMT, SF3B2, ARHGEF1, GNS, NET1, CRELD1, RNLS, DELE1,
PAM, NDUFB11, KPNA1, KIF21A, HSF2BP, PMS2P2, GTF2H2C, COX17, APOC1, ELF3, ERH, MIR4714, KAZALD1, OR2AK2, GGT7, POLRMT, CHD3, SNORD88B, ATG4A, MOB3B, SIRT2, SDHAP2, ANAPC2, ARL4C, STX3,
LOC653653, CNNM3, MITD1, PLEKHA1, CFP, SIL1, SFN, STUB1, LOC285740, FHIP1B, GEMIN7, CARD8, RETREG2, NEURL4, HNRNPUL1, DDX59, CT62, SUPT20H, REEP3, RALGAPA2, REM2, IL23R, CXCL16, IFIT3, RCOR1,
RBM7, THRAP3, ARL8B, DEK, PISD, ANXA1, CD93, GALNT12, FYCO1, HSPE1-MOB4, BBS2, CCDC167, ERLIN1, SLC26A11, MYRF-AS1, N4BP1, MEX3C, STRA13, ARHGAP9, GH1, SNORA64, HNRNPLL, CLPTM1, HAUS3, EGFEM1P,
MIRLET7I, AKAP11, NEK7, LOC399815, H4C11, PHACTR4, MALT1, MRPS16, LRRC37A3, SNHG1, DDRGK1, SMIM29, PPIG, NBPF3, SBF1, TCP11, BCL2A1, PLCG2, DDHD1, SNORD24, BRWD1, PPP1R3B, MIR4781, RIGI, ALG11,
PTPN9, GSTO1, H2AJ, EIF2B3, GPHN, SERINC4, LYAR, SAP18, PHF14, FOXK2, LOH12CR2, MPHOSPH8, OPA1, LOC153684, POLH, NUFIP1, MYO7A, CWC25, OXR1, MFSD1, MKRN2, GCC1, EGR3, BCAM, FBXO42,
CRLS1, ANKRD13A, PARP6, RWDD1, HECTD1, CFAP107, COXFA4L2, LRRN3, MED24, IFIT1, CLNS1A, LOC100131496, NKG7, FAM199X, NDUFC2-KCTD14, OLA1, NME2, HSF2, CBLB, RNASEH2B, RHOF, INSIG2, LILRA2, CTSZ, QRICH1,
RNASEK-C17orf49, ACADVL, MARS1, FBXO45, RPL15, RMND5A, LOC646862, PALB2, MORC2, CAD, PARP10, CALHM6, GAPVD1, GAR1, MIR612, SF3A2, DNAJC19, ADCY3, SPOCK3, LSM10, ORC1, ASB7, QTGAL, ABCC12, HCFC1,
KIFBP, RHBDL3, INTS5, SNAP23, MIR92B, SCAF11, CBL, CSE1L, ACBD4, NPDC1, MIPEP, RBM10, ACAT1, PLCXD1, SCO1, BCL2L10, INTS10, CKS1B, ARPC2, DDX41, IFT46, ABHD4, IARS2, MICALL1, MZT2A,
PFKP, BTAF1, STAU1, RCCD1, MIR4738, POLR2G, GLIPR1L2, RWDD2B, MIR4692, CENPW, RAMP2, IVL, TDRD10, CDIN1, CASTOR1, H3C11, AFG2A, CYP20A1, PYDC1, MED12, NUP153, MIR320A, PRKAR1A, SESTD1, SAMSN1,
MIR1470, NSUN5, CKAP4, SRD5A1, FAM222A, BCLAF1, FGFBP2, LOC100507462, LCE3E, NUP188, OR6K3, CAMTA1, FN1, PEX19, BRINP1, RAE1, ERO1B, EPHX2, NCBP1, MORF4L2, GTF2H3, CLMN, SHISA5, RAI1, SLC7A6,
ITGB3, ANAPC10, RPAP1, PLK3, RPL27, BOLA3, GGH, ARRDC3, POLR3A, LOC644656, CLEC12A, GPR137, CIBAR1-DT, LRRC32, SLC25A11, MAGIX, ENTPD3-AS1, HAUS2, CDC7, TFPI, MTMR11, MYBPC2, MIR3609, TAF15, MRPL20,
DPYSL5, CDCA8, FXR2, BORCS7, DPP4, CHMP1B, NQO1, OSGEP, SAP30L, SYT5, FTSJ1, PAK1IP1, P2RY12, SMARCAL1, COA7, SNX10, LAMB2, GNA13, SLC5A3, MDM2, CAPNS1, LOC100288846, EZH2, C6orf52, PLPP6,
TIAM2, NCKAP1, TBC1D12, DNAJB2, FBXW5, SLC26A6, IK, TGFBRAP1, S100A5, STAMBP, ARHGAP19-SLIT1, DEMA1, RALGDS, BSCL2, MIR210, RAB27A, NEDD4, SNHG15, ECE1, PDCD2L, FBH1, IDO1, SRSF7, TAF12, OPRL1,
ITGAV, FGL2, GAS5, PUM1, ADAMTSL5, GPD2, ITFG2, KLF6, ALG2, PCBP2, INPP5A, NUDT8, AGRN, CCSER2, DOCK4, TBXAS1, PPM1M, MIR632, LAP3, EEF1B2, IRF8, LFNG, LOC283683, MIOS, SHLD1,
PRRT3, ITGA6, CAPZB, DIAPH1, LSM4, COMMD9, PLIN2, BRCA2, APBB3, EML3, SPRYD4, GGA1, MIR636, CYP4V2, ITGB1BP1, FBXO8, EVI5L, POM121L2, PTH2, MIR3680-1, OTUD6B, SLC4A1AP, FCHSD2, ECHDC1, CSK,
UQCC5, NECTIN1, NR4A1, MED31, STAMBPL1, GRSF1, SQOR, CEP19, MRPL9, PIK3R5, ZNG1E, OSBPL3, SYT8, PSMD10, ARFIP2, SNORD37, LOC388942, CD300C, GNG2, RPL13A, MCF2L2, KRTAP5-9, IGHMBP2, SYNM, MOCS2,
SLC25A1, LINC00652, ABCG1, KMT5A, METAP2, GPN1, HOXC11, NUMBL, SLC39A9, HCRT, LOC100630918, DNAJC5, CEP44, DDA1, IGF2BP1, CREBBP, LTC4S, SPAG8, DENND6A, HNRNPR, ORC6, SSR2, GPR171, RGCC, DYNLRB1,
FKTN, SMPD4, PRDM2, ANKIB1, GEN1, MRPS12, OR2A14, HOPX, TBC1D20, CD37, LRRN4, HCST, NBPF1, ACO2, PRR14, RHOT2, DNAJC25, PDCD11, KIF15, MIR17, LEMD2, E2F8, APPBP2, FBXW9, H19,
LAMP1, HTATSF1, RBKS, LOC731424, IL12A, RNF215, ATG2B, FOXK1, CALCOCO2, SHMT2, SDK1, SPRY2, RFC3, LRRC43, RPL36A, PARPBP, CINP, FABP5P3, MCRIP2, PKN2, CSNK1G3, HAUS8, ENDOV, MORC3, MIR1282,
PLA2G4D, SARM1, CXCR4, WASHC4, WASHC2C, ARG2, STK25, JADE2, PET117, ALKBH1, RABL6, ADAP2, LARP4, SHKBP1, SP140L, SIGLEC6, TFAM, LSM14B, MIR4751, AP1AR, MED17, PABPN1, ACY1, MIR3190, INSM2,
ALDH3A1, GUSBP11, MIR4674, NT5DC3, HNRNPU, ADGRV1, KPNA5, MIER3, RAP2C, SOWAHC, DNAAF1, SNX20, PHF12, DENND3, BCKDHB, MIR2277, SLC14A2, NELFCD, MISO1, MS4A5, OSBPL7, MIR212, CLPP, DDX17, PCSK1,
SETD1A, HTR1A, RNF216P1, ATP6V1E1, DBNDD2, ARPC3, PHF11, SBDSP1, DNAJB13, MAP4K3, LINC01546, CDAN1, ACTR10, MCM8, HAO2, BORCS8, TC2N, RBP1, DHCR7, LGR4, CFAP97D1, CIBAR1, DTNBP1, ALDOC, NDUFS3,
GCDH, SLC35B2, SP140, LOC728024, DHX8, ERMAP, SLC25A14, MARCHF9, FOXRED2, FKBP8, RAN, MIR4659A, GBE1, ORMDL2, SLC49A4, CASP3, HNRNPAB, SUPT3H, RNGTT, FAH, AP2B1, YWHAH-AS1, SOCS2, DPYD, SNAPIN,
CABYR, PUS7, PYGO2, FKBP3, OPTN, GNG11, MIR4710, ANKRD18DP, CEP152, COA5, LBX2, FAM221A, LINC00526, SYAP1, ABCA12, FUT4, CRYZL1, EIF2B5, ITPRIPL2, S100A11, ELK4, PLTP, RBPJ, PRDX4, NDUFB3,
ITGB1, RRP7BP, SIPA1L3, GPR3, OXSR1, CDCA7, FLYWCH1, PRAC2, GATAD2A, RCE1, RANGAP1, PTBP2, LOC100129917, HHLA2, GGA2, CCDC71, FTH1, LGALS17A, LY6E-DT, PTOV1, FCGR2A, LOC284648, CCNJ, IDUA, ABI3,
RNF5P1, MZT2B, MREG, LOC100130417, MOXD1, PCYT2, PDPR, CLN3, TADA3, CNIH2, MLH3, SNORD75, AMH, MIR4258, BORCS5, MAZ, HCG25, NOD2, ANKRD37, KCNIP2, CERT1, PRMT3, PRMT9, LZTS2, MIR4796,
LRRC73, NOLC1, RFX3, IFI44L, MAFF, SIRT5, LRP4, C21orf58, RBBP7, C1orf185, E2F5, ATG12, RHOG, LOC100132356, QSER1, FOXO4, CAMKMT, GLE1, POLR2K, OSBP2, RNF115, ELOVL1, ABCC4, PEX11A, SLC16A11,
SCT, PAK6, FBXL8, PIKFYVE, NCALD, EXOG, IRGQ, BANP, HSD17B10, EXOC6B, DCTN4, PTCRA, HNRNPC, RSF1, NDOR1, RNF185, LINC00475, ATF2, SLC38A1, RPL21, SNORD25, LPXN, EVI2A, CCNL2, GLG1,
NUDCD2, NOL4, RDM1, IVNS1ABP, CLK1, ENO3, POLE2, CYTH4, RPS6KA5, GRN, SELENOO, MIR3185, SNORD48, ST3GAL1, SNHG4, SELENOM, GNB1L, PREP, CIMIP5, NAGLU, TOP6BL, PSMC3IP, CBX2, ARID2, SPRYD3,
ERICH6, NNT, RPL6, AGO4, DLL1, TBC1D23, MRPS17, EIF3D, H3-3A, SFTPA1, KIF2C, CCR10, MICU1, HIP1, KHNYN, PSMD5, LOC285484, AKT2, METTL15, RASA1, SPATA13, ESRP1, SNX5, METRNL, NOD1,
PAQR7, SEC31A, LRRC8C-DT, CHCHD1, CATSPERE, INGX, COPS7A, SAA2, CTSA, CCZ1, CCDC14, TES, ASPM, PDP1, AVPI1, BTBD6, EIF1AD, RAB13, ATP2A1, NECTIN2, SNX6, SHARPIN, SNORD46, PIGM, RNF138,
NOP56, SLITRK1, EBNA1BP2, MIR620, MOCS3, MAPKBP1, CDON, PCMTD2, SNORD22, CYSTM1, IDH3G, CEBPA, ARF1, PCYT1A, PLP2, PUDP, KRABD3, MIR4784, KLHL23, RRP8, ARHGAP15, RUFY4, MIR3621, SNF8, IFT81,
PODXL, CIMAP1B, CCDC88A, GBA1LP, RASIP1, HAAO, MORN5, CEP72, HROB, SFXN5, ABCF2, SH3BGRL3, POFUT4, SNAP47, LRRC31, CD101, LNP1, CACYBP, CAMLG, DGAT2L6, MPC1, SNX13, TENT4A, SS18L2, PNPT1,
RWDD2A, NOC2L, HIC1, NOL4L, ARMH1, MYO1C, GNG5, CEACAM16, CD6, PCGF5, ACBD3, PTPRU, H2BC3, MAMSTR, ASIC1, METTL8, GLT1D1, PLPBP, STX17, SMARCA2, SNRPD2, PRPF6, TERF2, ATP11C, GEMIN6,
RPL30, MAP1S, NTNG1, STPG3, MCC, CCDC62, CD79B, NFKBIE, KIF18B, TFCP2, MIR320C1, EFNA4, NOP16, NME1, MRPS26, PES1, NDFIP1, SLC25A3, ATMIN, FAM185A, CAPS2, MIR1204, SVBP, MAP3K13, NABP1,
MAFG-AS1, SPRED2, THEM4, PPIL1, MSL2, DERL2, KPNA3, RASAL3, MAPT, FLJ30679, CMPK2, MS4A1, NIF3L1, PSMD4, CD68, MYL6B, ANAPC4, LAMP2, LOC100128573, EDC3, RREB1, ADAMTS6, RNU4ATAC, PMEL, GK,
ARF4, RFK, CFAP410, NADSYN1, ASPH, RTL8A, MBD2, IMP3, IP6K1, CA4, BRI3, KCNMB2, RNF44, RBM43, KIAA1549L, NEK11, SPAG5, GMDS, NHLRC3, ADAM9, NEURL3, ASCL1, DTX1, C5orf52, P3H4,
GAB1, PEX1, MVK, RTL6, EIF2D, RBM48, ICAM5, FBL, RSRC2, BPNT2, TFEB, PLEKHO2, FHIP2B, EIF3B, FAM86FP, PRAME, C17orf58, C10orf71, KCMF1, NTPCR, CLCF1, RAPGEF6, JUND, HERC3, CCNB2,
AREL1, FANCG, GREM2, SH3KBP1, MCMBP, CNOT8, SNORA24, LOC648691, LOC100131289, DSN1, MRPL39, S100PBP, PXMP4, CRIM1, RMP64, SNORD61, PIMREG, ATP6V0E2, FNDC8, FRAT2, RANGRF, KMT2E, CASP7, MIR9-2HG, FXYD5,
ADSL, FLJ45079, SNORD52, CCT8, LOC728084, CAND1, ADAM17, LINC01011, CCDC157, BRD10, COX6A1, E2F4, FJX1, MIR4536-1, CYB5D2, MCTS1, MIR1322, MLLT10, SEMA4F, GM2A, TBC1D5, GTF3A, SNORA6, MPPE1, SLC6A12,
SHBG, PDE8A, HLA-DPB2, RNF114, B4GALT7, CASK, P3H1, ID1, MIR4659B, DAZL, MIR2276, RAB33A, IKBKE, NEK1, EIF2A, EZH1, PANX1, REXO2, NOL7, SOST, AMPD3, CNTFR, HEXIM2, EEF2, RSPH6A,
PSMG1, MED16, RABEP2, CTBP1, HDAC4, BRF1, GAS1, ABCA5, CENPS, HLA-L, EVC2, PAQR3, HCG11, PRPF31, BSDC1, PLEKHG6, LRCH4, MIR150, CHD9, MRPL18, DUSP8, PDSS1, LDAH, ATP5MF, GYPC,
GET3, ARMC5, RNASE13, POMT1, PPM1F, EEF1D, NCOA6, FZD1, SLC25A45, KCNH8, RCOR2, LOC148709, MRPL33, SLC25A40, NCDN, MIS12, SKA2, FAM3A, MRPL1, BTBD9, ADK, KAT2A, SEMA7A, TGIF1, MIR3960,
FAM156A, CBY1, THOC7, ANKRD24, FAM167B, PON3, PSMB5, PAN3, THYN1, FBXO36, NCOA5, NLRP3, MRPL36, TBC1D10A, RSRC1, RCN2, PARP9, DLG1, LCN10, TRIR, SRSF2, PPRC1, SNRNP48, RTRAF, LOC100133286,
DNAJC9, LOC100507250, SMG8, HAPSTR1, LOC143666, OSBPL2, APOLD1, HUS1, AFG2B, CD47, PFKFB4, CRB2, RPL18A, RAF1, HYOU1, MIR345, KNTC1, OTULIN, MIR542, MAP4K5, LINC00272, FRS2, MRPS33, IRGM, IFNLR1,
GK5, PRDM10, CLBA1, AIPL1, TRAPPC14, CRYM, DDI2, SLC35E4, ANKRD53, KCTD10, GFOD2, ARHGEF18, HIF1A, SMCO4, PAX6, DMXL2, PABPC4, IRAG1-AS1, LOC100288911, H2BC17, CLTCL1, PDCD7, ICOSLG, SNRPA1, PLS3,
SLAIN1, KDM2B, FIBP, PRDM11, DUSP1, NAP1L4, HMBOX1, SLC22A23, PTPN13, ANXA4, LCMT1, RBM4B, MIS18BP1, PAFAH1B3, DCUN1D2, PIK3R6, COX6C, SLC25A13, GEMIN8, PNN, FARSA, ITPA, ANP32B, AOC2, LIMA1,
DCUN1D3, SLC27A3, RPL10, SPIN1, FAM78A, MIR4323, ANAPC5, SLC22A5, CDKN2AIP, DHRS12, ABHD12, EIF3H, NSMAF, GTF2F1, FNBP1, NPL, RAB37, AP1S2, ARAF, SF3B6, BMP1, SPRR1B, MCUR1, KBTBD4, API5,
BABAM1, NDUFAF8, LCA5, SPATA18, MXI1, ARF6, PGAP1, CARNMT1, PPP6R2, CARM1, ABCB4, ESYT1, SETDB2, TBK1, RHPN1, MDFIC, NEDD1, LAT, IFT122, SLC2A13, SUCLG2, DNAJA2, NOC4L, ARV1, MPV17,
MIR639, LRBA, ATF6, AOPEP, PDK1, BAG4, ADPGK, GRAMD1C, CDKN1A, GPR15LG, CD209, ABCD1, PPP2CB, GALNT2, MARCHF7, OSCP1, TOGARAM1, EAPP, HNRNPF, PIF1, GNL3L, CCT3, LOC730668, CCDC50, PAGR1,
PHC3, FBXW7, IL32, GLTP, CTSO, C11orf68, SART3, CARHSP1, IDH2, JPH4, MGAT4A, PECR, C18orf32, NSUN6, TCEAL1, NUDT17, SNURF, MIR658, CTTN, CFAP119, MIR3155A, FANK1, SPA17, KIF4A, DAGLA,
CTSB, SLC38A9, SEC14L1, PPM1L, SRCAP, MMP23B, COG6, TEDC1, IFNGR2, RLIM, MIEF1, INPPL1, PRUNE1, MRPL50, TBL2, BCHE, MIR130B, FAM111B, ATP6V1H, PDE9A, C1orf74, ANKRD42, CDC45, ABCA3, NBR2,
CDK5RAP1, MEMO1, KIF16B, SLC7A7, CPNE7, SMIM5, SNX7, PSMC5, NEK4, STPG4, EEF1G, DTWD1, NAIF1, CLN6, NME7, RYK, MIEN1, NUDC, FLVCR1, SLC16A1, POLR3B, NMRAL2P, GCNT1, PTRHD1, TAB3,
SLC43A3, LIAS, NBPF15, DMTF1, FAM24A, CCDC28A, CD160, MIR4666A, LETM2, ACTR3B, TERF2IP, ETFA, RPL31, C12orf42, PLRG1, SCRT2, LAMP3, DTX3, CENPBD1P, KCTD18, COQ8B, MIR4799, DDX39B, NDC80, RARS2,
DMAP1, KIF20B, ABHD6, LGALS14, RHOQ, LOC642852, ADAR, CEACAM8, EXOSC7, IGDCC4, CDC42SE1, LRRC46, SRR, ATXN1L, IFFO1, SELENOV, GSK3B, MAML2, CPSF1, SLC44A1, DSTN, SRP68, SNORA70, BLCAP, SPICE1,
MIR1281, CLDN1, EPHB6, DLD, TEP1, CCDC154, PSMD6, MAP6, ARHGAP44, NPM2, MICAL1, PLCB2, COPB1, FGD2, FAM174B, C1orf159, MRPS6, DUSP22, GOLPH3, RAD51AP1, DSCC1, MAPKAPK5-AS1, ELMOD2, HEBP2, EIF4E,
LDHA, OGFOD2, KIF3C, CTXN1, COIL, SERAC1, NINJ1, SLC49A3, NUDT4B, THOP1, IFT52, MIXL1, MIR3944, MCL1, ACTR5, METTL3, IRAK4, LAGE3, SPATA24, AAR2, SLC33A2, GNPTG, PPCS, NAP1L2, DNAJC4,
DNAH7, COXFA4L3, NRXN2, RPS20, GAD1, TAF4B, SF3A1, LOC440434, ATP5MC1, OGDH, DGCR8, CTNS, HCN2, KHDC1, APOO, ATP5F1E, RNASE6, COA1, HOMEZ, MEIS2, POLR2D, LINC00114, PARN, CCDC146, SNHG3,
COA3, ECHDC2, PPIH, SPATC1L, PIGT, DPY19L1, ING2, MIR3180-4, JMY, LAMTOR1, CCNT2, PTBP3, TGDS, CD2BP2, EGR2, PLXNB2, CACTIN, FBXO3, CEP250, BABAM2, NAA40, H1-0, RNF216, CIAPIN1, C1RL,
CDCA2, PHF8, ICA1L, SYN1, RASL11B, HSF4, MMAB, AHI1-DT, DGKA, PCDHGC3, CLCN6, DYRK1A, FLI1, STK38, BANK1, C1D, MAFB, THAP4, C12orf60, RIN1, PDK2, SEC24B, POLA2, ELN, RTP4,
LOC100506178, AMIGO3, SPECC1, RASGRP4, LBR, HEMK2, CEBPG, MAGEF1, MYH15, SIKE1, CPEB2, APOBEC3D, PBX3, RBM22, RBM5, SLC25A44, STARD3NL, SETD6, HAS3, CRX, LNPEP, ETV4, MAPK8IP1, SNRPC, PGBD1,
N4BP2, FAIM, HNRNPA2B1, ABHD3, DLGAP2, CES3, SELENOW, METAP1D, TELO2, CPNE8, LUZP1, CHMP4A, COTL1, MYLK3, NFATC2IP, FBXO24, OSBPL8, CDKL5, SNORA1, NLRC4, EFR3A, GEMIN8P4, OLIG3, CDK5RAP2, FAM78B,
DGKD, RAB10, HSBP1, NDUFS5, SMARCD1, DCAF6, MYB, SLC12A2, ERCC6L2, MSL3, LINC00471, EWSR1, PARP8, NDUFB5, EIF4ENIF1, CPA4, LOC730101, THADA, ANKMY1, TMEM277P, PRELID1, TMEM272, ARHGAP45, ANKRD65, PMS1,
SNRPD1, RINL, NAT9, BAIAP2L1, RHBDL1, SLC35E1, POLR2B, FAM76A, CCDC117, C17orf107, PCDH1, ZNF22-AS1, DKC1, KIF9, CORO6, GCN1, CCDC6, CAMTA2, CCDC88B, MIGA2, DUSP16, LRIG2, SMIM19, MAPK8IP3, ARF5,
RFX5, MCOLN1, PLA1A, RBMXL1, MIR155HG, UQCC4, AKT1, OCEL1, MIR4531, ALG6, SPINDOC, DDAH2, SPATA20, GINS3, STAU2, ATF7IP2, TIGD1, GSTM4, TMEM267, SLF1, MIR155, GARIN3, C1orf54, SLC6A16, FOXD2,
NSA2, SNORD12, SRGN, HEATR6, TIFA, MIR4708, PIM3, FUCA1, DNMT1, PSD4, SLIRP, HINT3, INTS9, GNPTAB, NIPSNAP3B, PANK4, RGS18, MYH7B, MIR423, CHD1L, SNORD32A, MYO9B, KIAA2013, ALS2, POP5,
EPC2, CPT2, PKM, BACC1, KLHL36, LCA5L, MOB1A, MRPS23, LINC00229, LRRC58, DOCK8, PIGH, HERC4, N4BP3, LSM3, ANP32E, CCND1, NDUFB1, CPS1, HOXB7, CCNYL1, IDH1, RPRD1B, IGSF9B, P4HA1,
PEX11G, SMG7, DSC2, ARL6IP1, LOC100289495, NPAT, BMP8A, SNORD58A, SNORD124, SEPSECS, MIR3613, CHD2, BBOF1, MDS2, CRYL1, BAG2, GPR6, SNORD36C, ERGIC1, CRK, RASSF3, DHX58, ECSIT, NEK9, NKD1,
SMDT1, FLCN, NCR3LG1, LYPD3, OXCT1, PDLIM2, NXF1, CGRRF1, MAP3K10, HMMR, RAB34, PARP1, FSCN3, TBC1D22A, GRIK4, PLEKHA8, PLOD1, CRELD2, PROC, CHCHD5, ITGB8, SNX9, PDCD1LG2, BCAR3, MIR4434,
EIF3M, PIEZO2, PFDN5, SRP54, TGM2, CCT6A, MAPK9, CACNG1, NEIL1, ELAC1, LCORL, FKBP10, DUSP23, C2orf81, HEXD, DCAF12, GPR107, TFB1M, ERAL1, DISC1, POLR3E, EXOC3L4, LOC339803, DPP8, GSDME,
SYK, CAV1, TEN1-CDK3, RPLP0, OSCAR, PHB1, MS4A14, ENKD1, NDUFA11, TGFBR2, CALM2, PPP1R35, SLC25A20, CISD1, THAP11, PRKAR2A, FAM161A, ARID3B, PSMC2, AGGF1, SLC25A36, GARRE1, GMPS, PRMT2IP, CHMP2A,
VSIR, SUOX, IBA57, COMTD1, B3GNT1, HDAC10, CRY1, FOXP4, EIF3J, ATOSB, TLE5, SMC2, PTPN11, CMIP, PTPN4, LOC285626, PTPRF, C15orf62, MNMIP1, KCND1, SNHG12, DYNC2LI1, DCAF5, DDX20, LINC00273,
PYCR3, NDUFS7, LYPLAL1, HAUS5, RNF151, LINC00324, ATP2B4, ATAD5, GIMAP5, POLE, GGTA1P, SRP72, SIGLECL1, CNBP, CLEC4A, RIMS3, PAXIP1, IDI1, E4F1, AFG3L2, GPR63, SREBF2, SNRPB2, CD5L, MAP7D1,
SIGLEC10, MARK2, FAM135A, LACTB2, MSH4, BANF1, KCTD2, CSF1, ERG28, MED10, BCDIN3D, DNAAF11, HECA, DHX37, RIOX2, MS4A8, TBPL1, H2AC19, BLOC1S4, KLHL8, PRR29, CCDC86, CPSF7, ATOSA, SLC35A1,
OPA3, LOC400548, PMAIP1, MIR339, ARHGAP11B, MFHAS1, LUZP6, BLTP2, NUP85, IMMP2L, LOC100289361, H2BC4, CLTB, ATP1B1, ANKRD27, KCTD12, SPATA12, CRIP1, DNAL4, RPS14, NCRUPAR, ABHD18, NR1D1, PARP11, SLC25A28,
LASP1, IMPDH1, AHSA2P, GPATCH1, SNORD99, SERGEF, C2CD5, CHCHD7, PHAX, RCL1, SYNJ2BP, KIF1C, SCAND1, CTNND1, L3HYPDH, KLRD1, CMC4, MYBPH, ERO1A, SPI1, RMC1, PSME2, LOC440600, MVD, FAM193B,
RCC2, TGFB1, IL17C, RIPOR2, IGFBP7, PAG1, ANXA11, STX5, ARHGAP42, SCAMP4, SUGCT, STN1, FBXO5, MRPL40, MRPL53, C5orf24, SPINT1, SYNGR4, PREB, EIF2AK4, GPATCH8, SIGLEC14, ABRAXAS1, JMJD7-PLA2G4B, TESMIN,
RAB3D, PHKG2, GPR183, PKD1L1, SV2B, OGFOD1, LINC00339, GRK6, PIP4K2B, DLX5, KCTD11, RAD21, GRIPAP1, STX7, MIR3939, PPFIA1, LPA, RASSF2, SNCG, CIMIP4, MIR550A1, FANCE, MIR3684, PTPN18, BPGM,
PAK2, CRTAP, PPP1R3D, MIR3529, NUP133, KIF5B, BUB1, KLHL9, LRPPRC, NXPH3, DNM1L, MIR1245A, COQ2, ASCC1, RSL24D1, GNAI2, POLR1C, SOD1, FSD2, ODR4, ROCK1, ARF3, PPP1R12C, LRP6, EMSY,
LINC03033, SPACA9, TIGD4, CHCT1, PTP4A1, CFAP20DC, CD96, MIR3660, CIDEB, LOC100507156, ADAM22, RASSF7, STAT1, BFAR, GSN, PCDHGA10, PPP1R3E, GTF3C5, KLHL27, CALM1, MOSPD2, COMMD4, DESI2, HMGB2, GBGT1,
BKGD, RBL2, MIR4645, IMP4, GMCL1, CST7, H3P6, LRRC28, ACSM1, SPHK2, FBXO11, SETD3, STK26, BOLA1, HS1BP3, MAGOH, C9orf72, RRP7A, CHIC1, PTRH1, CDC37, RANBP6, CMC1, STOML2, PIAS2,
SNORD74, B4GALT2, PKIB, SPATA2, SSBP2, ANGPTL3, GOLGA1, ATP7B, PEAK3, IL17RA, RNF123, APOOL, NOPCHAP1, ZNG1C, DPH6, NUDT16, FCHO1, KHSRP, ELOB, KRTAP4-2, SLC25A32, STRN3, LKAAEAR1, BCL7B, NES,
ENY2, B4GALT3, MRPL24, RPUSD4, ATF1, CTDSP2, CERS2, BMS1, SNHG29, TECPR2, NAA80, SASS6, PRKN, IQGAP3, NUP214, S100A13, KPNA4, AGER, FARP2, RTN2, GUK1, LINC01465, POLR2E, RAPGEF1, BCAS2,
MYC, DPP9, FAF1, AP5Z1, MMP11, CEBPZ, P4HTM, CETN3, DAZAP2, MS4A15, ENO1, CES2, NRSN1, SNX32, C12orf75, HSPA13, MIR2110, SH3BGRL2, HPS6, DDX56, NLE1, RIC3, ADIPOR2, PCMT1, PPM1H,
HTRA2, CLASP1, FKBP1A-SDCBP2, FERD3L, STOM, SDCCAG8, BTBD2, FAM53B, CLP1, CAB39, SPPL2A, LOC441242, CCNDBP1, DNAJB11, APEH, CIC, LAMTOR4, SOCS3, BLOC1S6, EED, KIRREL1, F5, NARF, RRN3P2, FKBP11,
DNAJC1, NCOA3, MTF2, PSKH1, CACNB1, ART3, PPFIBP1, MTOR, NEU1, CLCN3, CES1, C10orf62, ARCN1, RELL1, C3orf18, IPMK, SCO2, SCML2, IFT80, SMAD1, SPG21, AIG1, PHLDB3, HNRNPA0, ATP7A,
CREBRF, EDRF1, MIR4520-1, CSRNP1, HAUS6, PLEK, CCNI, SNORA13, PSME3, NELFB, LARP6, LENG8, DCAKD, JKAMP, ATP5ME, TAF6L, CPTP, ETHE1, LIPT2, FAAH2, MED15, ADPRS, NEMF, IER5L, MATCAP1,
SLC38A6, LOC100268168, ATP5MC3, MTA1, DOCK2, RHOT1, CERS5, OPLAH, PPAT, ING4, FSD1L, SLC35D3, MIR449A, NAV2-AS4, RFC5, DYNLT1, MTFR1, FPGT, SIDT1, CIDECP1, ETV2, PPP6R3, MIR3913-2, NANP, AFMID,
RGS16, ANK3, MAST4, SNORD36B, SLC30A5, MPST, BDP1, HPS4, WASHC5, MIR3184, CCDC28B, ADGRE2, DNAJC21, SNORD65, C5orf22, EYA3, GOLGA4, FANCF, NELFA, RHBDD1, ORMDL1, PDE12, PIGQ, SERPINA4, ITPKA,
POM121, COX16, COPS4, LHPP, MIR296, ATP5PD, MRPL45, RAP1B, NPM1, ACHE, RAB33B, HJURP, RSPRY1, ARFGEF2, CD1D, G6PD, GCSH, CAMKK2, CGGBP1, STAT5A, ADAMTSL2, CANT1, HIGD1A, TCIRG1, CCNB1,
MTX3, MTHFD1, HMSD, IKBIP, ATXN10, CLEC17A, CIZ1, PXN, RUSC1-AS1, PHGDH, EMB, CDPF1, DYNC1LI1, CA2, LRRC14, RIOK2, PRKCB, DSTYK, PLAUR, PPP2R5B, AHI1, MLST8, PPIA, STX1A, IFI27L1,
NT5C3A, SDF2, GOSR1, EIF4G1, SNX22, TCEA1, NUDT19, MIR153-1, SOCS5, KNL1, SNAPC2, MIA-RAB4B, SBK2, IFIT2, PGAM5, MGAT2, CIAO2A, MINPP1, SPSB3, ICE2, SUFU, RBM4, KLHL5, RASL11A, MIR4526,
ECHS1, CSTA, FAM131A, ELMO1, SMIM7, HMX2, PARD6A, LINC00426, DLG2, THRA, EIF2S1, TBC1D25, SGF29, HS2ST1, SYNGR1, JPT2, FAM151B, DDX49, DCTN5, NRG2, KMT5C, FBXL7, LOC100507600, SPIN3, SLC36A1,
MPEG1, RBMS3, DIPK2A, MED19, C1QBP, CKB, PLAGL2, PEBP1, BCRP2, PALS1, CNPPD1, MIR22HG, RP9P, RAD51, HRAS, PPDPF, CDK1, NPRL2, CHD8, DOT1L, LINC00115, CNOT9, FOXO3, HAUS7, GPR148,
FKBP1A, C1RL-AS1, LOC401463, SERTAD2, RXFP3, LIPH, H2BC11, ARL6IP4, MTFR1L, LRRC36, CDC20B, PALM2AKAP2, DHFR2, PLXNA2, ASPHD2, BIN2, FIRRM, APOE, MSANTD3, SP2, HIVEP1, CCDC134, RNFT2, GLCE, SPATS2,
IWS1, DLL3, RBFA, TACO1, MTCH1, APOBEC3C, LINC00240, COPS9, FYTTD1, DENR, LCK, CNOT4, B9D2, CELF1, EXOSC6, MCAT, CYSRT1, DCP1A, IL9R, ARPC4, HEATR1, KANSL2, EIF3E, CMTM7, CNP,
COX19, SNORA57, STIP1, STK35, BTN2A2, GLI4, KCNJ2, PBRM1, PIK3CA, FAM133B, MECR, LY9, COQ10A, FAF2, SYNJ2BP-COX16, DCLRE1B, ACOX1, GH2, CASC2, TASP1, PGBD4, MALSU1, FAM24B, DNAJA3, AUNIP,
TCEA2, IGFBP6, ERLIN2, CFAP46, RAB5A, RUBCN, SYT14, TAGAP, HLX, PPWD1, STARD5, SLC7A6OS, RPP25L, NWD1, EFR3B, SERPINE1, RNF34, STAP1, AP2S1, APLF, MIR1253, MIR191, EFCAB7, OAF, ELP4,
ASXL2, NDUFS8, SDC1, NACC1, PMS2P4, MSN, HORMAD2, RALB, MAPRE3, ORC3, TESPA1, MIR3189, RPS15A, CHRM1, PSMD14, GRAMD1A, MIR148A, RACK1, MIR3199-2, HACE1, ATP5F1A, MIR449C, SLC30A7, RSAD1, CMAS,
NUDT3, PTDSS1, KCNN1, SCYL1, D2HGDH, CD99P1, GDAP2, LINC02909, CDC25C, MSX1, FARS2, SPAG5-AS1, SYNE2, EXOC1, EFL1, CD82, POLR1B, ANO10, CEBPD, SLFN13, HINT1, LIN7C, GJC1, CCL17, PTPN7,
COL19A1, CAMK4, LINC02875, GPR34, PTEN, BTN2A3P, MIR1181, STK17A, SNORD49A, GNL2, PITPNB, NOP2, EXOSC2, AKAP17A, RTN4IP1, EBAG9, SPATA17, RAB43, ARSK, MIR564, GUSBP2, CYB5A, PRPF4, MOSPD1, LRRC61,
EXTL2, MYH16, MTMR14, SPCS2, GTF2E1, GP1BB, SNAPC4, SNX30, CD70, HTT-AS, TEX10, EMC1, PHF6, ERRFI1, CMPK1, SLC2A8, PLPPR2, ENTPD4, SCNM1, LOC728613, CCR1, NIT1, DDX60, CHM, SPRED1,
BCR, RPS28, CEP43, NIPSNAP3A, HNRNPK, CWF19L2, CFAP20, MST1, CCL27, NKRF, ARHGAP33, LAMTOR5, RPLP1, ACTR1A, LANCL1, TAPT1, RINT1, PCGF1, MAML1, RAB4A, SDCBP, BROX, ASNSD1, DUSP19, NEK8,
PEMT, PCBP1-AS1, ACBD6, TAF9, CHMP5, BAIAP3, TCOF1, PDZK1, PHF5A, RALBP1, DOCK10, LINC00239, CKLF, ABCD4, CFL1P1, GFOD1, OS9, MTMR1, PSTPIP2, DAPK1, SPECC1L, ALKBH6, MIR4482, SNHG9, SYCE2,
CA13, FOXM1, ACOT7, CACTIN-AS1, DLL4, CDC42EP3, SERPINB2, DYNLT2B, DDX51, MRPL51, DUSP6, DHRSX, PRPF38B, GABRB2, KLHL25, BTG3, HERC1, MDK, SLC25A51, H2AC14, SNAI1, NFYA, FLVCR2, MIR4727, MIR941-1,
LDB1, SIRT4, DCTN1, LOC728743, AP1S3, ERGIC3, ETFDH, SEMA4A, SPINK2, PRKCSH, MED29, CTC1, AP5S1, LEPR, AK9, FCSK, CACFD1, ATOX1, MRE11, CD300LB, METTL26, E2F3, CARD19, SLC35D1, CDC5L
